Organism: Saccharomyces cerevisiae S288C
Source: Saccharomyces Genome Database phenotype annotations

Genes whose perturbation gives this phenotype (2):
- CRD1 (cardiolipin synthase): null, classical genetics, nonfermentable carbon source PMID:27941023
- GPD1 (glycerol-3-phosphate dehydrogenase (NAD(+)) GPD1): overexpression, classical genetics PMID:9234667

Phenotype: chemical compound accumulation: increased (acetate)
Parent terms: is a chemical compound accumulation: increased
